Set: TG(20:3n6/20:1(11Z)/22:4(7Z,10Z,13Z,16Z))
Species: Homo sapiens
Database: Harmonizome dataset HMDB Metabolites of Enzymes
Link: http://www.hmdb.ca/metabolites/HMDB53788
Set type: metabolite
Association: protein-metabolite associations by manual literature curation
Measurement: association by literature curation

Genes (34):
- APOA1 (apolipoprotein A1)
- APOA4 (apolipoprotein A4)
- APOA5 (apolipoprotein A5)
- APOB (apolipoprotein B)
- APOC3 (apolipoprotein C3)
- APOE (apolipoprotein E)
- CD36 (CD36 molecule (CD36 blood group))
- CEL (carboxyl ester lipase)
- CES1 (carboxylesterase 1)
- CETP (cholesteryl ester transfer protein)
- CPT1A (carnitine palmitoyltransferase 1A)
- CPT1B (carnitine palmitoyltransferase 1B)
- CPT2 (carnitine palmitoyltransferase 2)
- DGAT1 (diacylglycerol O-acyltransferase 1)
- DGAT2 (diacylglycerol O-acyltransferase 2)
- LIPA (lipase A, lysosomal acid type)
- LIPC (lipase C, hepatic type)
- LIPE (lipase E, hormone sensitive type)
- LIPF (lipase F, gastric type)
- LIPG (lipase G, endothelial type)
- LPL (lipoprotein lipase)
- MGLL (monoglyceride lipase)
- MOGAT1 (monoacylglycerol O-acyltransferase 1)
- MOGAT2 (monoacylglycerol O-acyltransferase 2)
- MOGAT3 (monoacylglycerol O-acyltransferase 3)
- MTTP (microsomal triglyceride transfer protein)
- P4HB (prolyl 4-hydroxylase subunit beta)
- PLB1 (phospholipase B1)
- PNLIP (pancreatic lipase)
- PNLIPRP1 (pancreatic lipase related protein 1)
- PNLIPRP2 (pancreatic lipase related protein 2 (gene/pseudogene))
- PNPLA3 (patatin like domain 3, 1-acylglycerol-3-phosphate O-acyltransferase)
- PNPLA4 (patatin like domain 4, phospholipase and triacylglycerol lipase)
- SLC27A1 (solute carrier family 27 member 1)
